Organism: Homo sapiens
Source: miEAA, miRPathDB GO Biological process mature

microRNAs (5):
- hsa-miR-130a-3p
- hsa-miR-130b-3p
- hsa-miR-181b-5p
- hsa-miR-320c
- hsa-miR-9-5p

microRNA set: adipose tissue development
